# negative regulation of G protein-coupled receptor signaling pathway

Organism: Canis lupus familiaris
Source: Gene Ontology annotations
Aspect: biological process
Evidence codes: IBA biological aspect of ancestor; IEA electronic annotation; ISS sequence or structural similarity

Any process that stops, prevents, or reduces the frequency, rate or extent of G protein-coupled receptor signaling pathway.

Genes annotated directly (2):
- ADRB2 (adrenoceptor beta 2): involved in, IEA; ISS
- RGS2 (regulator of G protein signaling 2): involved in, IBA; IEA

Genes annotated directly: involved in, IBA (7):
RGS1 RGS13 RGS16 RGS18 RGS21 RGS4 RGS5

Genes annotated directly: involved in, IEA (7):
- MGRN1 (mahogunin ring finger 1)
- CXCL8 (C-X-C motif chemokine ligand 8)
- GRK3 (G protein-coupled receptor kinase 3)
- GRK2 (G protein-coupled receptor kinase 2)
- RPGRIP1L (RPGRIP1 like)
- DRD3 (dopamine receptor D3)
- CRY1 (cryptochrome circadian regulator 1)

Further genes annotated to more specific terms (25):
- INPP5A (inositol polyphosphate-5-phosphatase A)
- PPP3CA (protein phosphatase 3 catalytic subunit alpha)
- GRK1 (G protein-coupled receptor kinase 1)
- PDE3A (phosphodiesterase 3A)
- PADI2 (peptidyl arginine deiminase 2)
- SH2B3 (SH2B adaptor protein 3)
- SNCA (synuclein alpha)
- PRKCB (protein kinase C beta)
- SERPINE1 (serpin family E member 1)
- LOC102154767 (lymphocyte antigen 6G6e-like)
- ADA (adenosine deaminase)
- ATP2B4 (ATPase plasma membrane Ca2+ transporting 4)
- SAG (S-antigen visual arrestin)
- GRK7 (G protein-coupled receptor kinase 7)
- ACKR5 (atypical chemokine receptor 5)
- PALM (paralemmin)
- LOC119864477 (CREB-regulated transcription coactivator 3-like)
- PDE2A (phosphodiesterase 2A)
- ARRB1 (arrestin beta 1)
- AGRP (agouti related neuropeptide)
- SLIT3 (slit guidance ligand 3)
- ARRB2 (arrestin beta 2)
- ARR3 (arrestin 3)
- ASIP (agouti signaling protein)
- CRTC3 (CREB regulated transcription coactivator 3)

Identifier: GO:0045744
Synonyms: down regulation of G-protein coupled receptor protein signaling pathway; down-regulation of G-protein coupled receptor protein signaling pathway; downregulation of G-protein coupled receptor protein signaling pathway; negative regulation of G protein coupled receptor protein signaling pathway; negative regulation of G protein coupled receptor protein signalling pathway; negative regulation of G-protein coupled receptor protein signaling pathway
Parent terms: is a regulation of G protein-coupled receptor signaling pathway; is a negative regulation of signal transduction
Regulates: negatively regulates G protein-coupled receptor signaling pathway
Child terms with annotated genes: desensitization of G protein-coupled receptor signaling pathway (10); negative regulation of opsin-mediated signaling pathway (3); negative regulation of dopamine receptor signaling pathway (2); negative regulation of adenosine receptor signaling pathway (1); negative regulation of chemokine-mediated signaling pathway (4); negative regulation of thrombin-activated receptor signaling pathway (2); negative regulation of adenylate cyclase-activating G protein-coupled receptor signaling pathway (8); negative regulation of angiotensin-activated signaling pathway (1); negative regulation of phospholipase C-activating G protein-coupled receptor signaling pathway (1)
